Organism: Drosophila melanogaster
Source: FlyBase phenotype annotations (phenotypic class, or the anatomical structure affected)

Genes whose perturbation gives this phenotype (27):
- stg (string): stg<hs.PE3> PMID:8876197
- ptc (patched): ptc<Conf-1> PMID:11112325
- sax (saxophone): sax<Q263D.UAS.Tag:HA> PMID:19013143
- Vang (Van Gogh): Vang<stbm-6> (P-stage) PMID:16326392
- CycE (Cyclin E): CycE<hs.PO> PMID:8876197
- Arc1 (Activity-regulated cytoskeleton associated protein 1): Arc1<E8> (increased number) PMID:34323271
- N (Notch): N<nd-3> PMID:19027066; N<l1N-3> (somatic clone) PMID:8565848; N<l1N-B> (somatic clone) PMID:8565848
- pk (prickle): pk<1> (P-stage) PMID:16326392
- tkv (thickveins): tkv<Q199D.UAS.Tag:HA> PMID:19013143
- Myb (Myb oncogene-like): Myb<1> (pupal stage) PMID:9512517
- ash2 (absent, small, or homeotic discs 2): ash2<I1> (somatic clone) PMID:15371308
- Ras64B (Ras oncogene at 64B): Ras64B<17> (decreased number) PMID:32061885; Ras64B<3> (decreased number) PMID:32061885
- stan (starry night): stan<E59> (P-stage, cell autonomous, somatic clone) PMID:16326392; stan<3> (P-stage) PMID:16326392; stan<E59> (P-stage) PMID:16326392
- shi (shibire): shi<1> (adult stage, heat sensitive) PMID:16326392; shi<1> (pupal stage, heat sensitive) PMID:16326392
- fy (fuzzy): fy<2> PMID:8408199
- Cdk1 (Cyclin-dependent kinase 1): Cdk1<E1-24> (pupal stage, temperature conditional) PMID:9342048; Cdk1<E1-24> PMID:9342048; Cdk1<E1-24> (somatic clone) PMID:9342048
- mwh: mwh<1> PMID:8408199
- fz (frizzled): fz<23> (P-stage, somatic clone) PMID:16326392; fz<23> (P-stage, cell non-autonomous, somatic clone) PMID:16326392; fz<21> (P-stage) PMID:16326392
- Mad (Mothers against dpp): Mad<SDVD.UAS> PMID:18820452
- kn (knot): kn<1> PMID:9383063; kn<SA2> PMID:10704845; kn<KN2> (somatic clone) PMID:9383063; 3 more
- Ubx (Ultrabithorax): Ubx<hs.PG> (somatic clone, heat sensitive) PMID:10654604
- gbb (glass bottom boat): gbb<1> PMID:9636086; gbb<4> PMID:9636086
- put (punt): put<ΔI.UAS> PMID:19536201
- Egfr (Epidermal growth factor receptor): Egfr<DN.UAS> PMID:19536201
- bs (blistered): bs<03267> PMID:8787734; bs<12> PMID:21215259
- ed (echinoid): ed<1X5> (somatic clone) PMID:15809032
- in (inturned): in<1> PMID:8408199

Further genes annotated to more specific terms (24):
- aos (argos)
- ap (apterous)
- B2038
- cs (creased)
- disp (dispatched)
- dlp (dally-like)
- dpp (decapentaplegic)
- elA (elbow A)
- elB (elbow B)
- fu (fused)
- hh (hedgehog)
- kis (kismet)
- Moe (Moesin)
- net (net)
- posterior-cell-blister
- Prl (Proxless)
- puff (puff)
- pyp (polyphene)
- rn (rotund)
- salm (spalt major)
- shf (shifted)
- sll (slalom)
- Sulf1 (Sulfated)
- wx (waxy)

Phenotype: wing cell
A region of wing cuticle interposed between wing veins.
Identifier: FBbt:00004769
Parent terms: is a portion of tissue; part of wing blade
Child terms with annotated genes: costal wing cell (5); marginal wing cell (2); submarginal wing cell (8); posterior wing cell (26); discal wing cell (3); basal wing cell (5); second basal and discal wing cell (3)
